Organism: Rattus norvegicus
Source: miEAA, MNDR mature

microRNAs (2):
- rno-miR-30a-5p
- rno-miR-143-3p

microRNA set: Subarachnoid hemorrhage
